Organism: Homo sapiens
Source: miEAA, SM2miR mature

microRNAs (3):
- hsa-miR-124-3p
- hsa-miR-18a-5p
- hsa-miR-328-3p

microRNA set: Desipramine
